Conjugation of phenylacetate with glutamine
Rattus norvegicus, Reactome, Enrichment Map gene sets

Identifier: R-RNO-177162.1
Note: members projected from human orthologs

Genes (1):
Acsm2
